Organism: Homo sapiens
Source: GTRD 20.06 (part 2 of 2)
Method: at least one ChIP-seq meta-cluster of the factor in the promoter, -1000 to +100 bp from the transcription start site

Bound genes, continued:
RN7SL525P, CDC42, ILF3-DT, GFER, SNORA81, ENSG00000269646, HAUS5-DT, COLGALT1, ENSG00000224505, ATP9B, SHMT1, TXNIP, ARL3, GUSBP11, MAPK8IP3, SMG1P1, CALR, FGFR1OP2, AC104662.2, CLNS1A, FGD4, TNFAIP3, G2E3, C21orf58, GNG4,
MCRIP2, AC079684.1, ENSG00000264920, ENDOV, NOCT, AMH, CCDC18, ENSG00000270604, SNRPF-DT, LAD1, ADRM1, DNAJC2, NFAT5, ZMYND8, SNORD46, SNORD30, ENSG00000227028, ZNF7, TZMP1, H3C10, ENSG00000228242, MDM4, PCNA, KIAA1328, MAK,
KCTD2, TIMM13, DHX9, MT-TS1, HENMT1, UQCC1, MGAT4A, ADAD1, RNU6-370P, HNRNPA1, AC093512.1, CACTIN, RNASEH2B, COMMD7, CSRP1, SOS1, FYN, PPDPF, ST3GAL2, U47924.2, C6orf62, CLASP1, DUSP22, GAS5, MINDY1,
PTPDC1, ERI2, NFRKB, CYC1, NUDT17, RNU11, PPA2, NOM1, DPY19L3, BLMH, HNRNPU, MACIR, ACSF3, PIK3CB, RABGEF1, EP300, HAGHL, SCAMP2, AC243965.2, SNORA25, RHOT2, H2AC6, RRP36, MFSD1, APTX,
MED17, PNRC1-DT, QSER1, ANPEP, DDX18, ACTR3C, ENSG00000244167, BOLA1, E2F7, PANK1, MAGEF1, DCAF1, PIK3C2B, AGK, SLC9B1, PRPF19, PLCB4, ABHD1, SYNRG, AC010271.2, QRICH2, IL18R1, FOXK2, SNX27, ENSG00000282278,
AL138831.2, EEF2, PIM2, NBEAL1, PIDD1, BRPF1, SNORA78, ENSG00000283208, EDC4, ZFYVE16, DAG1, SLC35B2, SLC25A21, FOXO3, HDAC4, LRRC58, UBE2L3, CYCS, PFKFB3-AS1, CANT1, RPS15, SEMG2, ENSG00000263307, SLC30A1, NUP205,
NDUFA10, EIF4G2, AARS2, ELOVL2, CAST, FAM43A, EIF2AK3, LINC03008, COA3, ENSG00000280161, ZNF219, CDPF1, GRK5, SNORD16, ENSG00000273155, ZNF799, CDKN1B, PLEKHF2, PDZD8, TNS2-AS1, NETO2, VASN, LSM8, ZNF274, FPGS,
TSPAN8, AC126763.1, PPM1D, SNORD97, ENO1, NLRP1, ATP5MG, HDIP1, MPHOSPH10, FBF1, SLC25A28, MIR3193, MIR3143, CHAF1B, ENSG00000267395, SLC9B2, TAF9, DRG2, FECH, ANGEL2, XPO1, ATP5MC3, SPTBN1, ARRDC3, AC005785.1,
PPP2CB, NDE1, ANKRD10, ENSG00000224086, ILF3, ACOX3, AC098934.4, CCDC57, ABCF3, DPH6-DT, DNAH2, SMIM29, MARCKSL1, MIR1180, SPRY1, TMEM123-DT, ENSG00000253861, EWSR1, BAIAP2, GAK, TUBG2, ZBTB26, PLOD1, MAP3K8, SDCBP2-AS1,
PRELID1, PLA2G4E-AS1, COG1, SNORD48, CDV3, COPG2, GLT8D1, TCF19, PIK3IP1, ARSD, UBE2D3, ELF2, SIN3B, ST3GAL4, ABL1, AP1B1, SNORD35A, DNAAF19, DECR2, CEP135, NBPF1, SLC61A1, CBFB, LSM2, SYDE2,
MLLT6, RBM25, GTF3C3, ETFB, TRIM25, FOCAD-AS1, ATP8B1-AS1, JPT1, ENSG00000255182, SLC7A7, RPS7, LRRC23, G6PC3, ENSG00000273571, DNM1, ZNF507, DAB2IP, PROCA1, FAM41C, ATAD3A, ENSG00000256514, TRADD, SLC35A2, KAZALD1-DT, GMFB,
TBCD, PRMT2IP, PXK, TSTD1, ERCC2, ATP2B1-AS1, DNAJC18, ARPC1B, LOC124904695, SCAF8, EXTL3-AS1, PRELID3A, NCOR1, PSMD12, AC135048.3, ENSG00000278144, TTC7A, SUB1, MRPL43, MNX1, LOC105372430, TRIO, PLGRKT, RNA5SP283, ENSG00000272384,
ENSG00000259347, ZFTRAF1, RN7SKP175, KRT19, GEMIN7, SORD, ENSG00000272562, TBC1D24, MRNIP-DT, LOC101927687, C3, UBXN2B, R3HCC1, SNORD23, RNVU1-15, ENSG00000230658, TMEM41A, ENSG00000230438, AC010319.3, ARHGEF1, HEXD, NRM, ARAP1, NOP56, GSTP1,
CTNS, SRRM2-AS1, HELZ2, ATP6V0E2, PTMS, FNDC3B, MTG1, KRTAP5-5, CDK19, UBE2F-SCLY, MHENCR, USP38, ENSG00000280530, ENSG00000219262, AGBL2, FBXO33, TTPAL, ANKRD23, CACNA2D4, RTKN2, LPIN1, CHMP1B, ENSG00000260475, WDR62, SPATS2,
PPP2R2A, SESN1, MAD1L1, ZNF189, RBM33, GPRC5C, MIA2-AS1, SEPTIN10, ZFP1, ARHGDIA, VCPKMT, ENSG00000260274, ANKRD46, GATAD1, PTPMT1, KANSL1-AS1, CD2BP2, AL031432.3, ESYT1, GEMIN5, ENSG00000272410, B3GALT4, PLEKHM3, RPRD2, AL392046.1,
SYNGR2, LINC00261, SPSB4, TMEM25, COPS5, MATK, UBA6, SSH3, AIMP1, TSPAN10, CENPT, ZNF213-AS1, STAG1-DT, PRDX1, SCARB1, SLC25A5-AS1, COX10-DT, UBE2D1, ISM1, USF2, ZSCAN26, MDH2, MRPL19, PTPN2, PNP,
TXNDC15, RNF32-AS1, FOSL1, MED4, HTR5A, AKAP9, STEAP2-AS1, ENSG00000273062, ZNF787, SGMS1, RUSF1-DT, PUS1, DNAJC25, RBM12, YWHAZ, SYT5, MIR3171, ENSG00000246250, RIOK1, ADNP, PAFAH1B1, SLC7A11-AS1, DEGS1, POLR1G, SRPK2,
YTHDF2, EXOSC6, RPL38, RREB1, BIVM, ENSG00000272916, RHOF, RAB31, XKR9, NDUFAF3, ARCN1, ENSG00000282996, NUP50-DT, ENSG00000279544, MOGAT3, AC006449.6, PFN1, ABI2, NSFL1C, LGALS8, EXD1, PTDSS2, DYNLRB1, AC009403.2, CSDE1,
IER5L, AC004542.2, STK31, AL137802.2, MPG, PDXK, RPUSD1, PARN, PPM1N, EHBP1-AS1, AC254629.1, COMT, TOB1-AS1, OLMALINC, ZNF425, VAPB, SMYD2, CCNI, TRIM32, DCK, DDX1, RPL17-C18orf32, TRIM26, GCHFR, LTB4R,
CANX, ENSG00000176124, ENSG00000257433, ENSG00000223635, HM13-AS1, XTBD1, CCDC71L, CIRBP, H1-4, RNF103, CEP192, MTHFD2, CCDC91, LIPT2-AS1, C1orf74, SAMD11, ENSG00000278922, VWCE, HCFC1R1, SMOX, WDR90, STX17, NFATC3, AL158835.2, PLIN2,
ZNFX1, SNORD42B, LYPD6, NIPSNAP2, ACTN3, H2AC20, ENSG00000204894, PACSIN3, RPAP3, OGDH, CEP43, UBQLN1, BTG1, CPAMD8, ENSG00000259788, WDR74, AC135507.1, SLC35D2, AL023806.1, KCNH2, FASTKD5, AXL, TBC1D8-AS1, COX20, FAM228A,
MDGA1, ENSG00000280916, ELP1, SLC36A4, APPBP2, MTREX, SCNN1G, ABCD4, THUMPD3-AS1, DBT, HSPA5, RRAGC-DT, BBS2, ENSG00000265008, TM7SF3, DOCK4, ENSG00000280331, RPL34P5, UBP1, ME2, KAT2A, MRPL53, EPS8, ENSG00000245322, ENSG00000203497,
RBL1, NF1P6, ILDR2, DIS3L2, CARHSP1, DCAF11, RUFY2, ENSG00000264668, ZNF580, COQ7, PSMA7, FADS1, RNF10, ATXN2L, TIAL1, ENSG00000272888, ZSWIM9, TNS2, AC084809.1, UGDH-AS1, PHKB, H4C16, UBA52, AC074050.2, STAG3L5P,
CYSRT1, SRM, KCTD13, SRPRB, SEC62, AC112907.3, BUD13, MRPS25, TOMM34, ADCY10P1, ENSG00000256500, CEP95, ZBTB34, URI1, DNAH8, SESN2, SLC25A11, RBM15B, RDH13, SPPL2B, KCTD5, RPS15AP23, ATP2B1, CSNK2B, PTPN1,
PABPC1L, SFR1, ZNF232-AS1, HAS3, HNRNPA2B1, VPS37A, HSPA9, ENSG00000272677, ENSG00000267140, CTDP1, F12, POGK, FOXJ3, TP53BP2, MSMP, KMT2E, RTN4R, PAN2, RPL11, ENSG00000251396, USP48, FMO5, YWHAQ, DERL2, CELF6,
LSM5, ENSG00000280385, ZDBF2, ACAP3, SDHAP3, AL731577.2, PTS, RABL3, CARNMT1, MFN1, BSG, SAFB2, C10orf95-AS1, DTYMK, LAMTOR1, MARCHF8, BTG3, AC074212.1, CAGE1, ZNF598, WASF2, CBFA2T3, DHX29, GNAZ, DDIT4,
PCDH9-AS1, EIF4A1P12, PRR22, ENSG00000266969, SF1, PHF10, NOL9, AC011815.1, CDK6-AS1, ABCA17P, SUPT3H, BAAT, LOC124904890, SNORA50C, PGLS, SDR39U1, FBXO11, CIMAP1B, BPNT1, THAP8, AF129075.2, AL162386.2, PDXDC1, IL5RA, HTRA2,
TGFBR3, TALDO1, STRN4, BUD13-DT, RNU5E-6P, ENSG00000277460, RNF157-AS1, SERPINB6, SMYD4, AC007608.2, BSCL2, DENND6A, IMPA2, SEPTIN2, IPO7, ENSG00000271119, YIPF6, ARL6IP6, RN7SL521P, RRP7A, PIGW, PHF3, AP1G2, ENSG00000260526, MYD88,
OR7E14P, TFB1M, CARHSP1-DT, NCKIPSD, PSMD2, CKS1B, WAC, CES2, MAPK8IP2, CAMTA2, AC008736.2, MRPL20-AS1, RHBDD2, AC019103.1, MIR3178, ENSG00000281010, BIRC2, CPSF7, DTL, SLC9A5, DISP3, ABCF1, ENSG00000206417, SRRM3, ACTR8,
KRABD5, MTCH1, AL158211.4, ENSG00000272162, DVL2, POLG-DT, FBXO2, GAPVD1, RPP38, RPL29, ENSG00000226239, ENSG00000228274, USP39, Z93930.2, MIR5188, DCUN1D5, EXOSC3, HMGB3P22, GCA, GARS1, CLSTN1, UBA2, ZNF232, B3GALNT2, ACAP2,
RUSF1, ENSG00000270177, EVA1A-AS, WWC2, H2AC8, ENSG00000111671, COG8, AHCY, ANGEL1, ATF4, AC137590.2, PFKFB3, SLC25A36, ENC1, UBE2J2, ACAD10, BMP4, FOSB, ENSG00000261071, TESC, LOC124904154, ENSG00000279708, WDR4, FOXP1, RPLP0,
SEPSECS, MARCHF6, NEPRO-AS1, KIAA0319L, H2BC11, SMARCE1, CDCA5, AL392172.1, P2RX4, SALL1, ADRA2C, TAF8, SPOPL, ACTG1, ENSG00000240328, LINC01812, ANKRD17, TMCO1, RNPEP, HSPA8, CIBAR1, EIF3KP1, PTCD1, MTSS2, ENSG00000213131,
MIR191, IER2, GANAB, GMPR, ENSG00000272086, GUCD1, LOC124901861, TYMS, MARF1, TACC2, PRRT3-AS1, DAGLB, RABGAP1L-DT, GPHN, FDFT1, AC005786.2, PAXIP1, ENSG00000229207, TRAPPC9, RPL7AP16, ZMIZ1, USP34, TRNP1, XXYLT1, AHSG,
INO80C, MYCBP, PLEKHA8, FSAF1, SCARB2, RALGAPA1, ENSG00000261595, TTC23, ASCC2, RNH1, C1orf56, CFDP1, SCARF2, ZCWPW1, FH, MANEAL, MSL1, AC093484.4, CASP6, AP000894.4, INSIG1-DT, ACIN1, MMP24OS, DBIL5P, PCGF6,
SH3YL1, BZW1-AS1, MIR1915, IL6ST-DT, HSP90AB1, AP000692.2, IDH1, AZI2, ATG9A, PCYOX1, DHCR7, ENSG00000273658, KDM5A, PANK1-AS1, ENSG00000230337, CATSPERD, ZSWIM5, AC145285.3, RPAP2, FABP5P3, MSL2, ZNF446, EFNA1, MARCHF10, ABHD16B,
MAK16, AP001062.2, CCNY, MLX, NUF2, LOC105372705, ZFAT, CELF1, TGFBR3L, CAPRIN2, CXXC5, MIS18BP1, MT2A, CTNNA1, TMEM209, ABCC10, KRTCAP3, UTP18, ADD3-AS1, MPC2, ENSG00000283515, LMTK3, PXN-AS1, SNX29, RPL12,
TMEM14B-DT, AIF1L, PPP1R14B, ARL8A, LIFR-AS1, ENSG00000267598, NOS1AP, RN7SL341P, AL512652.1, HSPE1-MOB4, NGRN, ARL6IP4, EIF5B, SREK1, FBXO24, ENSG00000279689, DNAJC10, METTL9, ENSG00000238123, ARPC5L, DHRS1, CLPP, SNORD22, BCL9L, NMRAL1,
CCZ1P1, NUP88, COCH, AL031848.2, LONRF3, UBL5, PPP1R35-AS1, ENSG00000268163, SDHAF4, RGS5, CENPBD1P, PRORSD1P, CSKMT, FCGRT, OTUD7B, SLC2A1-DT, PGLS-DT, DDX6, ZNF500, ENSG00000278013, RBM45, LRRC28, IDI1, RNA5SP146, ACTN1-DT,
NSUN2, GMDS-DT, PTBP3, ENSG00000221514, C1orf174, CARMIL3, THAP7-AS1, MMADHC, SLC22A23, CLK1, ENSG00000253603, AC145207.7, ARL8BP1, BLTP3A, SGF29, THOC6, CCND3, MARCHF6-DT, BRD2, ZNF513, SIRT5, ZER1, SNHG7, CCND1, DDX55,
RPL21P5, REX1BD, MT-ND4, ARHGAP22, HES6, L3MBTL3, ENSG00000269547, FAM20A, SNHG19, NOL11, DDX54, SNORA27, CCNH, EEF1AKMT3, POU3F1, RN7SL263P, UNC5A, BCS1L, ZNF331, AC006974.2, CMTR2, CCDC157, ENSG00000257303, UBE2S, ARRB2,
SNORD11B, ENSG00000258633, ENSG00000262304, PSMD3, AL353622.2, REPIN1, BMP2K-DT, ENSG00000239602, BOD1, SFXN4, VPS13D, Z93930.3, FADD, TAF10, ZDHHC3, COMMD5, GCFC2, MUS81, THAP9, TMEM225B, ENSG00000259738, ZNF639, ANKRD11, UTP4, MAP4K3-DT,
MIRLET7I, ANG, MIA2, SNORA14B, ALAS1, VWA8-AS1, HSP90AA1, ZDHHC7, CTNNBL1, TPCN2, IQANK1, SMARCA4, ZBED4, AC079305.1, HMGN2, GPX1, TOP2A, TMEM127, ZHX1, GAPDH, NUP62, SLC17A9, FILIP1L, TOMM22, EIF4A1,
PTK7, SRD5A1, AL356488.2, RERE, OTX1, ENSG00000264281, HSBP1L1, AC010325.2, NOSTRIN, ISCA1, DHCR7-DT, HHEX, XRCC2, AC004832.5, ZNF354B, TBX3, SNTB2, CALD1, CFAP410, ANXA7, KYNU, C5orf15, AC009065.1, TSR3, KDM4A,
ZNF581, METTL3, SPRED1, RNF111, TOB2, SURF1, LOC101927793, MIR3187, NUDCD2, PPP1R10, RBM3, RAD23A, UGGT2, ENSG00000228663, SNORD10, USP38-DT, BLTP3B-DT, SLC16A6, AGO1, ENSG00000245750, USP45, AC003070.1, YRDC, NFYC, ENSG00000226419,
ZCCHC2, TF, SREBF1, RGL2, IRF2BP2, SIRT7, SEPTIN7P6, TMEM87B, ENSG00000145979, TARBP1, POLR1E, SPTAN1, ZFAND5, ENSG00000233255, PON2, ENSG00000231441, REEP4, NCOA4, ZNF329, TOLLIP, JAG1, BRK1, ZFP14, FBXO21, ENSG00000273341,
MIR6797, SOAT1, ACOT13, ENSG00000260219, AC015813.1, ATG4B, AL512604.3, RGS10, RAB26, JUNB, GRPEL1, LAMTOR5, ENSG00000268750, APOA1, TLN2, MCCC1, RABEP2, CTBP1, CSAD, MANBAL, ZNF84-DT, ENSG00000279799, FLJ13224, HMMR, SYTL1,
COQ10A, GORASP2, MCF2L, BEND3, LINC01012, FAM161B, CMYA5, LIPT2, CCDC97, RAI1, OSBPL6, CCDC43, DNAJA1, STAM2, SPP1, AP2A2, WEE1, PTPRA, AL137060.3, ENSG00000258457, WNK4, MIR4477A, EIF3B, ANXA11, ESRP2,
MIEN1, ST7L, NRSN2-AS1, AP001486.2, RAB11B, ASCC3, INTS6, RNF123, ZMAT3, A2M, LOC124902280, ENSG00000230021, TTC36-AS1, ZMYM1, KIF21A, RNA5SP483, AL023803.3, CPSF3, ENSG00000269303, TNFRSF25, NT5C, AC034198.2, RIT1, SLC34A3, PRKCG,
ENSG00000228998, NQO1, SUCO, CLN8-AS1, LIG1, MIF4GD-DT, LRP3, MOB1B, NRG4, SAR1B, PPP5D1P, ZNF839, ENSG00000120709, SURF4, CFAP52, HLCS-AS1, ASAH2B, ARL14EP, SAT1-DT, HOXB5, AL645941.3, CLTC, TATDN1P1, SPRTN, CCT7,
AL158211.3, AP4M1, RNF225, AL157400.5, CRISP1, LARP1B, NUP93-DT, KCNJ4, MBNL2, EPHB6, WDR31, AL358472.4, LINC01816, UTRN, TRBJ2-7, CCDC125, CKS2, NUTM2A-AS1, INTS6-AS1, SSBP2, SNORA71D, AP000757.2, PI4KA, SCAMP4, MT-TK,
COXFA4L3, LSM6, HDHD2, AC067930.1, ZNF514, FAM230E, HNRNPD, RPS10-NUDT3, MRPL38, ABHD5, SRSF11, ENSG00000260000, STEAP2, PPP1CC, SVBP, AC027373.1, RASSF5, DCUN1D1, IDE, REV3L, ARL6IP1, MIR4664, DHRS11, ENSG00000231822, VPS37D,
LBX2, H2BC14, KLLN, PHKG2, AC124283.1, LOC101928516, DLD, CTNNA1-AS1, TMEM254, RMDN2, GSK3B-DT, ABHD17B, ENSG00000278217, RABGAP1L, ENSG00000262660, DOLK, GMPS, MELK, DSTN, SEMA3B, ENSG00000237436, HNRNPC, RNU4ATAC18P, TFEB, AC008735.2,
PSMB10, ENSG00000273269, ZNF623, TRAM2, HNRNPH1, RPL13, AL391262.1, G3BP1, RAB37, REEP6, TMED1, ELK1, HNRNPK, NIPBL, SLAIN1, ENSG00000283563, MT-CO3, LMNTD2, VPS29, ENSG00000262001, ENSG00000233246, LINC01623, ANP32B, IL23A, FRG1HP,
PGRMC2, CPSF4L, TSPAN4, HIRA, AHSA1, ZUP1, ENSG00000261514, CSTB, ENSG00000231294, EIF3J, CASK, AL138963.4, TMPO-AS1, ZCCHC7, NECTIN3, ZC3HAV1, KLHDC9, ZBTB12, PNN, GGACT, AC016722.3, PLTP, FBXO10, ZNF497, HSPG2,
COX11, H2AX, LANCL2, USP24, ENSG00000263020, GPC6, RPP38-DT, MIR6821, AJUBA, POR, LOC124900400, HPCAL1, INPP5K, AC103591.3, AL353771.1, RNASET2, VSNL1, ENSG00000236677, PCSK4, ZNF781, ABTB2, MT-ATP6, SNORD73A, ATR, COX19,
TGS1, PPP3CA, KAZALD1, DCTPP1, DNPEP-AS1, TRAM1, VEZT, ENSG00000261427, LINC02593, SNORD99, EDRF1-DT, FANK1, ENSG00000259171, RANBP1, ABCA6, HSPD1, RRP1B, COA8, ZNRF1, BNIP1, CREBZF, R3HDM1, FSCN2, C9orf40, STT3B,
CAPRIN1, ENSG00000213453, MIX23, PLCG1, RPL15, PRKAG1, TNPO1, LAMA5, ENSG00000248121, SETX, STAT4-AS1, MATR3, ENSG00000197912, SMC4, KLHL18, KIF5B, ACTG1P25, SRSF2, KRABD2, FES, FBXO30, YAP1-DT, PALB2, AC084125.1, HMCES,
MCTS2, EXD3, PKD1P6, INSR, EIF3G, TWF2, CCDC117, DDX59, PPP1R8, MED20, NCOA3, LCA5L, NEU1, EIF2B5, DNAJC3-DT, CHCHD7, ENSG00000235084, RLF, PHB2, MRPL54, LIME1, CLTA, THRB, AL596094.1, POLR1B,
DNAJC5, CENPQ, ATG101, POT1, MBD6, CCDC194, AC020765.2, AL031674.1, SZT2, ENSG00000186301, DYNLL1, Metazoa_SRP, TPM1, WWOX, ENSG00000269961, ENSG00000257512, LINC02615, PARP10, HSPA14, SREBF2, BCR, ADSL, ENSG00000254894, ENSG00000272911, COX10,
GATA4, ZC3H12A, SF3A1, ENSG00000226954, ENSG00000255432, BMP2K, UNC5B, GSEC, SPCS3-AS1, GFM1, ENSG00000245970, ENSG00000273047, FBXO17, SNX8, TMEM39B, LOC127814295, LPIN2, WIPF2, FBXL5, ENSG00000223935, AL049648.1, AP1G1, ENSG00000241073, DUSP3, NUP37,
BRAP, ZNF549, AC104532.2, FBXL20, HAUS4, AC127002.2, ENSG00000233396, TATDN2, GNAI3, UBALD1, AL583722.2, ZGPAT, DHRS3, PLEKHH1, SLC33A1, CRBN, PCDH9, ANKRD31, PCF11, HNRNPF, MIR186, SRSF3, DLG4, UBE2V1, NDUFC2-KCTD14,
AC016257.1, TACC3, ZNF789, CLASP2, STC2, LYNX1, ACTB, SLF2, HSF2BP, TM6SF2, E4F1, SNORD102, ENSG00000215154, SELENOH, DOHH, MIPOL1, SFXN1, SLC35F6, EIF3M, PNRC1, HMGCR, MBD5, AC005379.1, AC244453.2, ENSG00000233203,
EIF2D, AC099508.1, ZNF512B, BCAT1, CCDC127, EPB41L2, CEMIP2, ENSG00000248015, AXIN2, MGAT4B, AC139530.1, CNOT10, RHOBTB3, WBP2, AF129408.1, IGF2BP2, BAZ1A, HSD11B2, TMED3, SELENOP, TMEM170B, KIF13A, MIR4699, ACD, PSMG4,
LRRC37A3, VEGFA, PPFIA2-AS1, CA8, USHBP1, DNAJB12, LONP1, HSD3B7, AL591845.1, FIP1L1, MNMIP1, ADK, CTDSP1, AXIN1, PELP1-DT, CHMP3-AS1, ENSG00000277830, HNRNPR, SP3, PHTF1, ENSG00000133961, KMT2D, MIR4512, SHFL, POLE,
PPP1R13L, TMPOP2, AC016700.3, RABGGTB, SURF2, PRRT2, FAF1, MRPL20, EEF1A1, PSIP1, EEF1D, APLP2, POLR3E, HYAL2, WDR70, ENSG00000231795, MPPE1, VIM, PMS2, ZFP36L1, AGK-DT, IDUA, U2AF2, ARID1B, SHARPIN,
BCAR1, PAXBP1, OSBPL8, AVL9, TRAV39, PNPLA8, DLAT, ZNF365, RPS17, BNIP3, PRKAG2, MTDH, ALDH9A1, PHACTR2, NEMP2-DT, DENND1B, FAM187A, VPS13A, RPL10, FASTKD4, SPAG4, CDK13, AL691432.2, EFL1, AP006621.1,
CFAP210, GCLC, METAP1D, STX5-DT, RNF216P1, ACP1, ENSG00000233937, PLEKHG4, SOX9-AS1, NAA20, AP003068.3, ENTPD2, KCTD3, MIR5588, DCAF5, RIC8A, SBF2, CFLAR, BIRC5, FTCDNL1, MIR1289-1, FLJ30679, CEBPA-DT, ELOA-AS1, TTLL3,
BTRC, HNRNPA3, MIR34AHG, DENND5B-AS1, PACS1, INTS14, ADAMTSL4, RPL7AP34, MAMDC4, PIP5K1B, RUVBL1, CHID1, TRPC4AP, XRN2, AC008735.1, AC245140.2, TNFRSF12A, NEDD8, NUDT1, AP3B2, NKIRAS1, POLH, ENSG00000279886, CRLF3, TAF1D,
ACOT7, C8orf82, HAUS3, SLC25A4, H4C2, ENSG00000171714, PRKAA1, DDAH2, RPS15AP11, N4BP2, ENSG00000182057, TAF1C, MPDZ, MINCR, PRDM10-DT, H3C4, PIN1, GTF2E1, HS1BP3, ENSG00000168852, EEA1, PHF19, PTPRU, ITPR2, RPS5,
TM4SF1-AS1, ENSG00000273154, PAQR9-AS1, OFD1, SACK1E, CEMP1, USP19, SLC38A10, AC090115.1, B3GLCT, FKTN, MIR3678, SLTM, LRRC1, BPTF, CDC37L1-DT, TMEM208, ATL2, COMMD1, TEDC1, FAM174B, VGLL4, LOC100996437, RWDD1, ENSG00000229947,
VTI1B, SQSTM1, THUMPD1, CCDC170, TCEA2, MT-TR, KCTD20, NR1D1, KANSL3, CCNL2, LOC124903101, SPHK1, NOB1, MDP1, MDM2, PMM1, ARMC7, DHFR, ENSG00000253114, SYCP1, CAMK2N1, HSPA1A, SH3BGRL3, SOD2, ENSG00000278819,
POFUT2, SON, BRWD1, ALB, PTEN, AFG3L1P, FAM216A, AFG3L2, RNA5SP222, NPC2, AP001062.1, ENSG00000244879, FAM131A, AP001160.3, ENSG00000177173, FBXO44, ZBTB44-DT, THAP4, PIEZO1, ZNF517, TMEM120A, RNF6, ELP5, NRDC, ENSG00000279862,
CATSPER2P1, ASNS, MXD4, LRRC59, ATF2, ENSG00000271918, ENSG00000218676, AC078802.1, ZFC3H1, RPS2, AC009407.1, TRAPPC12, PSME4, GFPT1, CPT1B, MIR616, MIR627, ELOVL2-AS1, ZNF451, WDR27, TRBJ2-5, MT-TN, LINC02609, ASB6, AL021707.6,
MPV17L, VPS52, RBM14, HNRNPUL1, IL12A-AS1, EEF1AKMT1, MT1X, ABCF2, AC073311.1, MAF1, ZBTB35, POFUT3, DLC1, PPP1R35, SLC39A13, EXOC8, ZDHHC4, CTXN1, AC009133.4, FAT1, HMG20B, ABHD14B, AC008115.1, CBX3, MICU3,
RAD17, TMEM87A, LMCD1, ZNF783, TRMO, ERN1, PDCD2, AP005329.3, CPS1, KCNJ11, HDHD3, AC073842.2, ENSG00000253320, NFE2L1-DT, ENSG00000203546, ARMC5, H2BC13, HECTD1, SSH2, ATP5F1D, NIT2, NALF1, PGS1, ENSG00000225850, ICE2,
GSDMD, TRAPPC14, PTRHD1, EPHX2, AC009088.2, MT-ND3, SETD1A, PLCG1-AS1, CPT1C, EMX1, UTS2B, PRKCA, KDM1A, PNKP, B4GALT7, RPS18, ENSG00000236107, MT-CO2, SLC25A51, SLC2A1, FIS1, RN7SKP234, GLCCI1, PEAK3, AC015849.2,
FAM219B, ENSG00000280893, NAPA, KCNH1, RBPJ, TPST1, ACTR5, CAMSAP2, GOLPH3, AC021016.3, HIRIP3, AC013403.2, AC119427.1, ENSG00000260729, CHD1, TOLLIP-DT, SMAD5, TMSB10, GOLM1, ZACN, ZBED8, ENSG00000267740, TRIM24, PHF20, STAG1,
PABPC1, KAT14, MARCHF3, ENSG00000227036, TUSC2, TMC6, RPL30, SCMH1, PDLIM7, HNRNPM, NSL1, MROH8, TOR3A, UBN1, POM121C, TBC1D19, PSMG2, C4BPB, EGR1, TAP2, LHFPL5, ZNF398, ARID4B, ENSG00000269054, RALA,
ZNF583, SUPT20H, SYS1-DBNDD2, BTNL12P, CHGB, PIP5KL1, DEDD2, PLCD3, PCMTD2, PDLIM2, DHCR24, SLC25A10, COQ6, MBLAC2, NR1D2, MT-ND2, YBEY, RNF114, APMAP, ENSG00000277967, DCTN5, RPL21P74, ANGPTL4, AC211476.2, HEXIM2,
ATP5F1A, QRICH1, MNT, ZNF483, EHHADH, EZR, KHDC4, HMGCS1, SEPTIN5, GART, PSD4, VARS2, RAG1, ATRN, RBP4, CBX5, ENSG00000278909, DARS1-AS1, SELENOT, SNORA57, DCBLD1, TTC33, STMN1, RPL7, TMEM263,
DOCK7, TNRC6C-AS1, CDC14B, SMPD4, DNMT1, CREB3, WDFY1, ARRDC3-AS1, AL357314.1, ARGLU1, ANKRD13D, IL13RA1, USP36, STKLD1, OGFOD3, RMND1, RRP7BP, NUP210L, NDRG2, IREB2, MOGS, SOCS1, BRD9, NLN, KCNAB2,
HNRNPL, MAPKBP1, CPLANE1, NCOA7, ARHGAP40, PPIF, PAN3, ENSG00000255254, SERGEF, GSTM3, ENSG00000225808, CAPZA1, RPL18A, PPP1R3E, CYREN, LOC100652758, AFF4, ENSG00000230185, GLB1L, H2AC7, TMEM267, TRIM13, WDFY2, AL031665.2, ENSG00000255145,
UBR4, KMT5B, CCDC12, KDSR, MIR3189, AC092944.1, ENSG00000223745, ZZZ3, ENSG00000225513, ENSG00000278952, BCAR3, ENSG00000269139, DMPK, TOPORS, TSGA10, EHBP1, AIMP2, SH3GLB2, PLPBP, NIPA2, BRMS1, MT-TF, TIGD2, TGOLN2, H2BC4,
SEC23A, RIPOR1, SNAP47, DMGDH, POLDIP3, GATD1, AC068057.1, MIR3153, SNORD13, SNHG32, MESD, SLC41A3-AS1, CLIC3, UNC13D, NUP43, BYSL, ZNF277, ENSG00000228265, EPHA2, CHRAC1, AL121902.1, ZKSCAN1, ENSG00000266929, ENSG00000228393, RPL23AP82,
TUBG1, DUSP1, PNLDC1, ZBTB7A, EMILIN2, ITPRIPL2, GTF2H5, ARMH3, MST1, KDF1, RFX2, RBBP6, RASSF1-AS1, GPSM2, KRT10, TRPT1, MGME1, PJVK, RN7SL414P, ODR4, UBXN4, DNAJC25-GNG10, AP001267.1, ENSG00000203761, CTNNB1,
TIMM8B, LINC01703, MIR4690, AC022364.1, MACROD1, ZNF609, HDLBP, MIR148A, LARGE1-AS1, HIF1A, FUS, FTCD, HEXA, LRRC27, DYRK1A, TUBA1C, TSPYL4, FRG1CP, WASL-DT, SECTM1, FBXO4, TTLL1, HBEGF, NFS1, ENSG00000261130,
PRKAR2B, ATL1, KCP, FLNC, AC008608.2, RPUSD4, BAG6, NPLOC4, EVL, NME1, ENO3, ZHX3, MRPL14, AC010997.3, H2BC5, CNPPD1, ZBTB44, GCC2-AS1, C1orf122, ENSG00000204685, FOXRED1, TMEM179B, AHI1-DT, ZNF544, GTF3C2,
OSMR, ZC3HAV1L, RFK, FLOT2, CEP76, GZF1, AKIRIN1, ENSG00000280607, MT-RNR1, ENSG00000279207, TRIM36, AGPS-DT, DEK, RPL27A, PCID2, AC007216.3, ALAD, PIPOX, FMC1, MBD3, SRSF6, PUSL1, DCXR-DT, ETAA1, SIAH1,
SPEN, ENSG00000231150, EXOC1, PAQR9, LOC105370169, ZEB2, UBB, SYT7, POLR3G, ANKRD17-DT, RPL14, SMC6, SLC25A15, SRCAP, LRRC42, ENSG00000231856, FBXL9P, CUX1, CHST13, NFYA, HIP1, ZNF142, EPAS1, ALG1, ANKMY1,
RNA5SP241, ZNF341-AS1, H2BC12, SPINDOC, IKZF4, KANK1, GEMIN4, TMBIM6, NCBP2, AC087239.1, BZW2, ENSG00000272269, AC243829.1, CFL2, ENSG00000261485, PCYT2, TJP3, ZBTB22, PPP2R5A, SDHA, ENSG00000224680, AC008569.1, SRSF10, SMAGP, ENSG00000282864,
ENSG00000249249, GLE1, POLR1C, ANTXR2, ENSG00000279656, AC087289.2, LRP12, ENSG00000279434, PRMT3, CLDND2, ABHD11, VPS28, AC125611.3, AL049597.2, PAQR4, GPX3, ZNF641, PDIK1L, GPX4, NAGLU, ACBD7, ENSG00000256073, CSRNP2, DEF8, DSCAML1,
MRPS15, UBE2I, LINC01790, LOC101929270, IGF2, DYTN, DNAJC4, ENO1-AS1, DDX50, BFSP1, RPL17, RASSF1, FAM47E, GATD1-DT, ENSG00000279692, ENSG00000248235, MIR4492, NFU1, RAB35, TMEM177, MIF4GD, HEXB, TENT4B, AL137856.1, EDF1,
MORF4L2, SLC9A1, LOC105369167, MSANTD2, PCGF2, PHLDB1, POLR1A, MVB12A, DCPH1, GSTK1, TOE1, CLDN6, SCARNA15, BX284668.6, UBE2K, CENPA, SKP1, PXMP2, MPST, TNFRSF19, DNAJA2, SINHCAF, GUSB, MRFAP1L2, RNF138,
AP001269.4, TAB2, NDUFAF8, RAD50, ENSG00000256030, PHLDA1-AS1, MICU2, BLTP1, SET, ENSG00000225981, TERF1, ZNF200, GDF15, NDUFV3, ITGA9-AS1, HTR7P1, PPP1R14B-AS1, MISO1, RAP1GAP, HIVEP1, ADH6, TMEM63A, ENSG00000272524, CARS2, H2AC17,
OARD1, TXNRD2, FAM76B, ENSG00000252211, ENSG00000237753, ANP32E, C1orf53, AL592166.1, TARS3, SIRAL2, MAPK9-DT, ENSG00000170919, HSPB1, H2BC8, Y_RNA, TAS2R19, EDEM1, TMEM216, EXOSC9, ATP5MJ, MICALL2, DNAJC9-AS1, GLT8D2, SUPT16H, RIPK1,
SLC35H1, OLA1, ENSG00000228323, RFNG, MAP1LC3B, H2AC21, SEC23B, RPL19, FAM220A, DNAH14, USP28, SMARCB1, MZT2B, ENSG00000261884, DDX42, ENSG00000271938, HYAL1, ZNF511, MFSD12, MAZ, TCERG1, PRTG, IBA57-DT, GPI, RPS6,
PSMD1, TM9SF3, ENSG00000179362, POLR1H, WIPI2, SNX21, SNAP29, GPBP1, EIF3EP4, ANAPC7, CNOT9, AFF1, TFRC, MIR548B, DAP3, FAM222A, NOP35P1, MUTYH, SCFD1, ENSG00000229766, BBOF1, TCTA, PRKRA, AHCYL1, COL9A2,
FBXL8, EIF4E2, PIK3R1, AC079305.3, FKBP4, GLTC1, WDR91, ENSG00000234494, RTKN, LOC124902940, FRG1, SFPQ, SP2, AC004771.2, RNA5SP155, CIC, ENSG00000240063, MYL12A, CLCF1, COG5, AC011498.2, INSM2, CDH24, PABPN1, ENSG00000225806,
LRIG3, RPS10, CAPS2, NUBP1, ENSG00000111850, RSPRY1, WDR83, MEMO1, DYNLL2-DT, LOC124900275, RELT, AKT2, RABEP1, KLHDC2, C6orf120, BCL2L11, RMDN1, GINS1, SIAH2, CSRP1-AS1, MRPS26, SELENOW, ENSG00000264538, ENSG00000271477, CGRRF1,
LSR, PARK7, ZNF252P, PFN4, UNC119, AC005288.1, CLIC4, NUP54, ENSG00000256826, ENSG00000269069, ANO7, CBR1, ENSG00000272297, ENSG00000281311, UBE2N, SIL1, REPS1, HOMEZ, KBTBD2, TJAP1, SCAMP1, SP4, UBE2Z, AKAP6, ABCA3,
ADAT2, KYAT1, NYAP1, CMTM3, LTAP1, ZNF503-AS2, ENSG00000270405, SPSB3, ANGPTL8, NIP7, RPL23, CIB2, SCAF11, CISD3, DDHD1, MMD, NEK9, RRM2, GLMN, PRPSAP1, ANKIB1, MAN1A2, EIF4A2, MKKS, CD99P1,
SLC38A12, FARSA, SNORA74A, MIR1302-3, PDF, OTUB1, ACADM, DDX39A, MBTPS1, ACBD4, NPRL3, RETREG2, ENSG00000283149, SRPK1, CCDC62, LRRC14, TBL2, DRC5, EPDR1, KREMEN2, SMC5, DHX15, ENSG00000279879, KIFC2, CEP250,
RNF32, SAMD13, FASTKD3, SNRNP200, TMEM106B, RILP, KRT15, SOCS2-AS1, TPRN, SLC30A5, ASTN2, FTOP1, DNAJB4, SNORD2, TRAPPC2, LOC124904917, PDE3B, SSX2IP, DYNC1LI1, TSPAN31, HAGH, LINC01909, ARHGEF39, AC005332.1, MTR,
WASL, DALRD3, ENSG00000235663, TMEM168, AC093152.1, AC114956.3, H2BC7, NR1H4, GLRX3, PLAG1, DUSP16, ENSG00000272273, GABARAPL2, LYPLA1, MRTFB, LOC124900306, AC073263.2, ZNF271P, C2orf72, IAH1, ARHGAP45, ADGRG6, PIF1, ENSG00000258982, C11orf98,
BPHL, BLCAP, FGD5-AS1, LUC7L, TRIM33, TMEM141, SCRIB, NAE1, SMYD5, CCDC88A, COPG1, LRWD1, COA4, SNORA4, TXNL1, POLDIP2, ZNF276, SMARCD2, STX10, LRATD2, CBR3-AS1, FNBP1L, SAP25, CFAP73, AL137244.1,
MTA2, SLC43A1, AL121894.2, MKRN2, ZNF526, ITGB1BP1, LOC124906145, ENSG00000263585, PHYHIPL, MBOAT1, ENSG00000247735, KIF16B, ENSG00000261299, PCIF1, ZDHHC8, ZNF34, NECAB3, AP4S1, AC074050.3, MED16, ABCA10, COL27A1, FREM1, KRCC1, PARPBP,
CCDC34, NMRK1, KRT18, ATF7IP2, AC004771.3, AC009088.1, AMZ2, KIF13B, GORAB, KLHL7, ELOA, ENO2, AL139286.2, CORO7, MIR6853, ENSG00000272172, NME1-NME2, CNBP, TTC28, PPP6R1, PSMG1, SLC75A1, DNAAF11, PTMA, IFT25,
PSMF1, AC078846.1, YLPM1, CIDEB, WIZ, JMJD8, ENSG00000279407, CBX3P2, GSPT1, AFF4-DT, BABAM1, LOC105372295, PIP4K2B, LOC124900348, ATP7B, TMEM175, ENSG00000255872, SNX9, CARS1, FGFR1, SCAANT1, FANCA, GOT1, ZCCHC8, TCP1,
AC018653.3, ENSG00000259215, PRAME-AS, ATG4C, HLCS, ENSG00000226767, SNORD12, TUBGCP6, MXD1, RASL11A, AC026202.2, GLG1, IL6ST, MIR3190, ELOVL1, TRAF6, CTSA, DDX39B, ZNF71, AL121790.2, ENSG00000273259, MARK4, SKIDA1, SPATA1, IMMT

Factor: SRSF4 (serine and arginine rich splicing factor 4)
